# PHBR

Organism: Caenorhabditis elegans
Source: WormBase anatomy annotations

Phasmid neuron, probably chemosensory

Genes expressed here (105):
- nekl-1 (non-specific serine/threonine protein kinase): WBPaper00049300
- djr-1.2 (Glutathione-independent glyoxalase DJR-1.2): WBPaper00041086
- inx-19 (Innexin-19): WBPaper00041675; WBPaper00060815
- nlp-58 (Neuropeptide-Like Protein): WBPaper00061368
- tbb-4 (Tubulin beta-4 chain): WBPaper00036195
- amx-1 (Lysine-specific histone demethylase 1B homolog): WBPaper00050558
- srx-97 (7TM GPCR serpentine receptor class x (Srx) domain-containing protein): WBPaper00060840
- dop-5 (G-protein coupled receptors family 1 profile domain-containing protein): WBPaper00050525
- arl-13 (ADP-ribosylation factor-like protein 13B): WBPaper00024444
- ift-81 (Intraflagellar transport protein 81 homolog): WBPaper00030726
- arl-6 (ADP-ribosylation factor-like protein 6): WBPaper00024444
- srd-16 (G-protein coupled receptors family 1 profile domain-containing protein): WBPaper00024671
- che-2 (WD_REPEATS_REGION domain-containing protein): WBPaper00003761
- che-7 (Innexin): WBPaper00034741
- ser-3 (G-protein coupled receptors family 1 profile domain-containing protein): WBPaper00028562
- ceh-9 (Homeobox protein ceh-9): uncertain, WBPaper00060815
- lin-41 (Protein lin-41): WBPaper00061922
- eat-4 (Major facilitator superfamily (MFS) profile domain-containing protein;putative vesicular glutamate transporter eat-4): WBPaper00044482; WBPaper00060815
- inx-13 (Innexin): WBPaper00034741
- ser-4 (G-protein coupled receptors family 1 profile domain-containing protein): WBPaper00055112
- srb-6 (Serpentine receptor class beta-6): WBPaper00002314; WBPaper00026633; WBPaper00060815
- egl-43 (Zinc finger protein egl-43): WBPaper00003422
- cog-1 (Homeobox domain-containing protein): WBPaper00005610; WBPaper00060123
- dmsr-1 (G-protein coupled receptor dmsr-1): WBPaper00050831
- egl-5 (Homeobox protein egl-5): WBPaper00060123; WBPaper00062521
- tax-6 (Serine/threonine-protein phosphatase 2B catalytic subunit): WBPaper00005148
- nphp-4 (uncharacterized protein): WBPaper00024994; WBPaper00025076
- hasp-1 (non-specific serine/threonine protein kinase): WBPaper00006194
- dyf-3 (Clusterin-associated protein 1 homolog): WBPaper00024960
- lin-29 (C2H2-type domain-containing protein;Zinc finger transcription factor lin-29): WBPaper00055982
- pkc-1 (Protein kinase C;Protein kinase C-like 1B): WBPaper00001919
- osm-10 (Major sperm protein): WBPaper00003360; WBPaper00003408; WBPaper00060815
- trak-1 (HAP1 N-terminal domain-containing protein): WBPaper00031987
- lad-2 (Ig-like domain-containing protein;Neuroglian): WBPaper00060815
- gpa-6 (Guanine nucleotide-binding protein alpha-6 subunit): WBPaper00003465; WBPaper00024365; WBPaper00060815
- pdf-2 (Pigment dispersing factor homolog pdf-2): WBPaper00035124
- lite-1 (High-energy light unresponsive protein 1): WBPaper00046411
- ncs-1 (Neuronal calcium sensor 1): WBPaper00004666
- gpa-14 (Guanine nucleotide-binding protein alpha-14 subunit): WBPaper00003465
- myrf-1 (Myelin regulatory factor homolog 1, N-terminal): WBPaper00040293
- nlp-1 (Neuropeptide-like protein 1): WBPaper00003915; WBPaper00004975
- gpa-2 (Guanine nucleotide-binding protein alpha-2 subunit): WBPaper00002707
- srh-18 (Serpentine Receptor, class H): WBPaper00045214
- flp-4 (FMRF-Like Peptide): WBPaper00024197
- npr-1 (Neuropeptide receptor npr-1): WBPaper00005512
- srab-20 (Serpentine Receptor, class AB (Class A-like)): WBPaper00053510; WBPaper00060815
- gpa-18 (G Protein, Alpha subunit): WBPaper00060815
- gcy-12 (Receptor-type guanylate cyclase gcy-12): WBPaper00048635
- bra-1 (MYND-type domain-containing protein): WBPaper00004784
- kqt-3 (Potassium voltage-gated channel subfamily KQT member 1): WBPaper00025059
- dkf-1 (Serine/threonine-protein kinase dkf-1): WBPaper00027322
- sid-3 (Tyrosine-protein kinase sid-3): WBPaper00044287
- ceh-14 (LIM/homeobox protein ceh-14): WBPaper00003981; WBPaper00042307; WBPaper00060123; 1 more
- odr-8 (Ufm1-specific protease): WBPaper00044965
- rgs-3 (RGS domain-containing protein;Regulator of G-protein signaling rgs-3): WBPaper00028963
- exc-7 (RRM domain-containing protein): WBPaper00058767
- snai-1 (C2H2-type domain-containing protein): WBPaper00044287
- gpa-9 (Guanine nucleotide-binding protein alpha-9 subunit): WBPaper00003465
- sra-39 (Serpentine receptor class alpha-39): WBPaper00024667
- daf-4 (Cell surface receptor daf-4;Serine/threonine-protein kinase receptor;receptor protein serine/threonine kinase): uncertain, WBPaper00004282
- egl-36 (Potassium voltage-gated channel protein egl-36): WBPaper00060981
- tub-1 (Tubby protein homolog 1): WBPaper00026699
- flp-7 (TPMQRSSMVRF-amide 2): WBPaper00024197; WBPaper00060815
- gpa-3 (Guanine nucleotide-binding protein alpha-3 subunit): WBPaper00002707; WBPaper00024365; WBPaper00060815
- che-3 (Cytoplasmic dynein 2 heavy chain 1): WBPaper00004136
- npr-5 (G-protein coupled receptors family 1 profile domain-containing protein): WBPaper00033064
- ocr-2 (Ion transport domain-containing protein): WBPaper00005350; WBPaper00060815
- ceh-13 (Homeobox protein ceh-13): WBPaper00041920
- sul-2 (Sulfatase N-terminal domain-containing protein): WBPaper00060837
- hlh-14 (Helix-loop-helix protein 14): WBPaper00006354; WBPaper00039776
- osm-6 (Intraflagellar transport protein 52 C-terminal domain-containing protein): WBPaper00002980
- cnx-1 (Calnexin): WBPaper00026928
- pnc-1 (nicotinamidase): WBPaper00045161
- qui-1 (Protein qui-1): WBPaper00006481; WBPaper00062520
- sra-12 (Serpentine receptor class alpha-12): uncertain, WBPaper00060815
- odr-4 (Odorant response abnormal protein 4): WBPaper00003063; WBPaper00044965
- trpa-1 (Ion transport domain-containing protein;Transient receptor potential cation channel subfamily A member 1 homolog): WBPaper00029313
- peli-1 (Protein pellino): WBPaper00040183
- pdfr-1 (Calcitonin receptor-like protein 1): WBPaper00031656
- arrd-4 (Arrestin C-terminal-like domain-containing protein): WBPaper00060815; WBPaper00024994
- ckr-1 (G-protein coupled receptors family 1 profile domain-containing protein): WBPaper00062141
- osm-9 (Ion transport domain-containing protein): WBPaper00002930
- srh-74 (Serpentine Receptor, class H): WBPaper00050558
- clhm-1 (Calcium homeostasis modulator protein): WBPaper00043972
- gpa-15 (Guanine nucleotide-binding protein alpha-15 subunit): WBPaper00003465
- fut-1 (Alpha-(1,3)-fucosyltransferase fut-1): WBPaper00029194
- gpa-13 (Guanine nucleotide-binding protein alpha-13 subunit): WBPaper00003465; WBPaper00060815
- nphp-1 (Nephrocystin-1-like protein): WBPaper00024994; WBPaper00025076
- odr-3 (Guanine nucleotide-binding protein alpha-17 subunit): uncertain, WBPaper00024365
- srp-2 (Serpin domain-containing protein): WBPaper00006476
- gpa-1 (Guanine nucleotide-binding protein alpha-1 subunit): WBPaper00003453; WBPaper00003465; WBPaper00060815
- mks-5 (Protein fantom): WBPaper00039789
- mapk-15 (Mitogen-activated protein kinase 15): WBPaper00051560; WBPaper00053550
- sgk-1 (Serine/threonine-protein kinase sgk-1): WBPaper00013413
- pdf-1 (Pigment dispersing factor homolog pdf-1): WBPaper00035124
- osm-3 (Osmotic avoidance abnormal protein 3): WBPaper00002154
- glp-1 (glp-1/Notch intracellular domain): WBPaper00041920
- unc-9 (Innexin;Innexin unc-9): WBPaper00034741
- mir-124 (ncRNA): WBPaper00035973
- vab-15 (Homeobox protein vab-15): WBPaper00004685
- ncr-1 (NPC intracellular cholesterol transporter 1 homolog 1): WBPaper00024550
- ida-1 (Receptor-type tyrosine-protein phosphatase-like ida-1): WBPaper00004433
- unc-36 (Voltage-dependent calcium channel unc-36): uncertain, WBPaper00027747
- gpc-1 (Guanine nucleotide-binding protein subunit gamma): WBPaper00005150; WBPaper00060815
- srx-105 (7TM GPCR serpentine receptor class x (Srx) domain-containing protein): WBPaper00053510; WBPaper00060815

Genes expressed here: WBPaper00024994 (8):
jbts-14, clc-6, Y55D5A.1, R102.2, C33A12.4, K07C11.10, dyf-11, cank-26

Genes expressed here: WBPaper00053510 (32):
- sra-14 (G protein-coupled receptor)
- srab-11 (G_PROTEIN_RECEP_F1_2 domain-containing protein)
- srab-8 (Serpentine Receptor, class AB (Class A-like))
- srb-17 (Serpentine receptor class beta-17)
- srd-10 (Serpentine Receptor, class D (Delta))
- sre-27 (Serpentine receptor class epsilon-27)
- sre-43 (Serpentine Receptor, class E (Epsilon))
- srh-130 (Serpentine Receptor, class H)
- srh-142 (Serpentine Receptor, class H)
- srh-218 (Serpentine Receptor, class H)
- srh-270 (Serpentine Receptor, class H)
- sri-21 (Serpentine Receptor, class I)
- sri-26 (Serpentine Receptor, class I)
- sri-5 (Serpentine Receptor, class H;Serpentine Receptor, class T)
- srm-4 (Serpentine Receptor, class M)
- srsx-28 (G-protein coupled receptors family 1 profile domain-containing protein)
- srt-70 (Serpentine Receptor, class T)
- sru-1 (Serpentine Receptor, class U)
- sru-12 (Serpentine Receptor, class U)
- sru-2 (Serpentine Receptor, class U)
- sru-30 (Serpentine Receptor, class U)
- sru-8 (Serpentine Receptor, class U)
- srv-27 (G-protein coupled receptors family 1 profile domain-containing protein)
- srw-145 (G-protein coupled receptors family 1 profile domain-containing protein)
- srx-110 (7TM GPCR serpentine receptor class x (Srx) domain-containing protein)
- srx-14 (7TM GPCR serpentine receptor class x (Srx) domain-containing protein)
- srxa-6 (Serpentine Receptor, class T)
- srz-1 (Serpentine Receptor, class Z)
- srz-45 (pseudo)
- str-52 (7TM_GPCR_Srx domain-containing protein)
- str-84 (Serpentine receptor class r-10)
- str-90 (Serpentine receptor class r-10)

Genes expressed here: WBPaper00060123 (17):
ceh-30, ceh-79, ceh-41, ceh-88, ceh-100, ceh-23, ceh-44, ceh-58, nsy-7, ceh-82, ceh-89, zfh-2, ceh-38, ceh-39, ceh-48, ceh-21, ceh-74

Genes expressed here: uncertain, WBPaper00053510 (6):
srh-128, srh-240, srh-269, srh-5, srv-5, srz-56

Identifier: WBbt:0005659
Parent terms: is a lumbar right ganglion neuron; is a PHB; part of phasmid right sensillum
